# PD134309

Organism: Homo sapiens
Source: Probes & Drugs

Targets (4):
- CCR5 (C-C motif chemokine receptor 5): cellular pActivity 8.64
- CYP2D6 (cytochrome P450 family 2 subfamily D member 6 (gene/pseudogene)): biochemical pActivity 4.82
- KCNH2 (potassium voltage-gated channel subfamily H member 2): cellular pActivity 5.69
- CYP3A4 (cytochrome P450 family 3 subfamily A member 4): biochemical pActivity 4.78
